Organism: Mus musculus
Source: MSigDB 2026.2.Mm, GO biological process

Members (71):
- Map2k6 (mitogen-activated protein kinase kinase 6)
- Dsg3 (desmoglein 3)
- Stk39 (serine/threonine kinase 39)
- Dusp10 (dual specificity phosphatase 10)
- Trem2 (triggering receptor expressed on myeloid cells 2)
- Zfp36l1 (zinc finger protein 36, C3H type-like 1)
- Gdf6 (growth differentiation factor 6)
- Mapkapk2 (MAP kinase-activated protein kinase 2)
- Tab2 (TGF-beta activated kinase 1/MAP3K7 binding protein 2)
- Ulk4 (unc-51-like kinase 4)
- Becn1 (beclin 1, autophagy related)
- Map3k3 (mitogen-activated protein kinase kinase kinase 3)
- Dsc2 (desmocollin 2)
- Bmp2 (bone morphogenetic protein 2)
- Map3k6 (mitogen-activated protein kinase kinase kinase 6)
- Nr2c2 (nuclear receptor subfamily 2, group C, member 2)
- Nagk (N-acetylglucosamine kinase)
- Gadd45a (growth arrest and DNA-damage-inducible 45 alpha)
- Tab3 (TGF-beta activated kinase 1/MAP3K7 binding protein 3)
- Rell1 (RELT-like 1)
- Map1lc3a (microtubule-associated protein 1 light chain 3 alpha)
- Oprk1 (opioid receptor, kappa 1)
- Hsph1 (heat shock 105kDa/110kDa protein 1)
- Rbx1 (ring-box 1)
- Sphk1 (sphingosine kinase 1)
- Hgf (hepatocyte growth factor)
- Ripk2 (receptor (TNFRSF)-interacting serine-threonine kinase 2)
- Per1 (period circadian clock 1)
- Fbxo31 (F-box protein 31)
- Hand2 (heart and neural crest derivatives expressed 2)
- Mink1 (misshapen-like kinase 1 (zebrafish))
- Ptpn22 (protein tyrosine phosphatase, non-receptor type 22 (lymphoid))
- Cmtm7 (CKLF-like MARVEL transmembrane domain containing 7)
- Ptger2 (prostaglandin E receptor 2 (subtype EP2))
- Gadd45b (growth arrest and DNA-damage-inducible 45 beta)
- Nod2 (nucleotide-binding oligomerization domain containing 2)
- Map3k20 (mitogen-activated protein kinase kinase kinase 20)
- Lep (leptin)
- Cav3 (caveolin 3)
- Dusp1 (dual specificity phosphatase 1)
- Map3k4 (mitogen-activated protein kinase kinase kinase 4)
- Dab2ip (disabled 2 interacting protein)
- Gadd45g (growth arrest and DNA-damage-inducible 45 gamma)
- Il1b (interleukin 1 beta)
- Pja2 (praja ring finger ubiquitin ligase 2)
- Map3k15 (mitogen-activated protein kinase kinase kinase 15)
- Gsn (gelsolin)
- Ezr (ezrin)
- Atf2 (activating transcription factor 2)
- Ccr2 (C-C motif chemokine receptor 2)
- Kcnj8 (potassium inwardly-rectifying channel, subfamily J, member 8)
- Mfhas1 (malignant fibrous histiocytoma amplified sequence 1)
- Spi1 (Spi-1 proto-oncogene)
- Bmp4 (bone morphogenetic protein 4)
- Sash1 (SAM and SH3 domain containing 1)
- Map3k7 (mitogen-activated protein kinase kinase kinase 7)
- Phlpp1 (PH domain and leucine rich repeat protein phosphatase 1)
- Mapk11 (mitogen-activated protein kinase 11)
- Ager (advanced glycosylation end product-specific receptor)
- Rell2 (RELT-like 2)
- Zfp36 (zinc finger protein 36)
- Atf7 (activating transcription factor 7)
- Kcnn4 (potassium intermediate/small conductance calcium-activated channel, subfamily N, member 4)
- Cyld (CYLD lysine 63 deubiquitinase)
- Mapk14 (mitogen-activated protein kinase 14)
- Met (met proto-oncogene, receptor tyrosine kinase)
- Dlg1 (discs large MAGUK scaffold protein 1)
- Map3k5 (mitogen-activated protein kinase kinase kinase 5)
- Zc3h12a (zinc finger CCCH type containing 12A)
- Map2k3 (mitogen-activated protein kinase kinase 3)
- Fgfr3 (fibroblast growth factor receptor 3)

Set: GOBP_P38MAPK_CASCADE
p38MAPK cascade
Exact source: GO:0038066
